Conquinine
Homo sapiens, DSigDB

Evidence: PubChem bioassay activity

Targets (3):
- ESR1 (estrogen receptor 1): Potency 0.2371 uM; Potency 2.3914 uM; Ratio Potency (uM) 3.78648 uM
- AHR (aryl hydrocarbon receptor): AhR Potency (uM) 36.5155 uM
- TDP1 (tyrosyl-DNA phosphodiesterase 1): Potency 13.3359 uM
